# TG(20:3(5Z,8Z,11Z)/22:6(4Z,7Z,10Z,13Z,16Z,19Z)/20:2n6)

Organism: Homo sapiens
Source: Harmonizome dataset HMDB Metabolites of Enzymes
Set type: metabolite
Association: protein-metabolite associations by manual literature curation
Measurement: association by literature curation

Genes (34):
LIPE LIPA LIPG APOB CES1 MOGAT3 PNLIPRP2 LIPF MGLL MOGAT1 PNLIPRP1 LPL SLC27A1 CEL APOA5 PNLIP CD36 MTTP DGAT1 LIPC APOA4 PNPLA4 APOE CPT1B CPT2
CETP PNPLA3 MOGAT2 P4HB DGAT2 APOC3 PLB1 APOA1 CPT1A

Link: http://www.hmdb.ca/metabolites/HMDB51378
